GO term: Noc2p-Noc3p complex
Species: Drosophila melanogaster
Database: Gene Ontology annotations
Description: A heterodimer associated with 66S preribosomes; predominantly nucleoplasmic, but also locates to the nucleolus; involved in ribosomal large subunit biogenesis.
Identifier: GO:0030691
Parent terms: is a Noc complex; part of preribosome, large subunit precursor
Aspect: cellular component
Evidence codes: IBA biological aspect of ancestor; ISS sequence or structural similarity

Genes annotated directly (2):
- Noc2 (Nucleolar complex protein 2): part of, IBA; ISS PMID:36314272
- Noc3 (Nucleolar complex protein 3): part of, ISS PMID:36314272
